SKMEL28
Homo sapiens, Harmonizome dataset CCLE Cell Line Gene CNV Profiles

Set type: cell line
Association: gene-cell line associations by copy number variation of gene across cell lines
Measurement: copy number variation by microarray

High copy number (1101):
LINC00960, FRG2C, MIR4273, MIR1324, FAM86DP, EBLN2, LINC00870, GXYLT2, SHQ1, RYBP, PROK2, GPR27, MIR1284, PPP4R2, EIF4E3, PDZRN3, CNTN3, UBA3, MIR3136, TMF1, LMOD3, ARL6IP5, EOGT, TAFA4, FOXP1,
NBPF14, MIR4272, LOC100287792, NNAT, BLCAP, LINC00489, ZNF717, PTPRG-AS1, FEZF2, CEP15, LINC00698, FRMD4B, KBTBD8, MAGI1-AS1, LRIG1, MAGI1, CTNNBL1, LOC391322, GSTT1, GSTTP2, SYNPR, SYNPR-AS1, SNTN, ROBO2, ADAMTS9-AS2,
ADAMTS9, PRICKLE2-AS3, PRICKLE2-AS2, C3orf49, THOC7, PSMD6-AS2, LINC00994, PRICKLE2-AS1, PSMD6, ATXN7, PTPRG, RABL2B, ACR, PPP6R2, LRRK1, CHSY1, SHANK3, CPT1B, CHKB-CPT1B, SNORD12C, SNORD12B, ZFAS1, SNORD12, DDX27, ZNFX1,
STAU1, TAFA1, PRICKLE2, MITF, SLC25A26, CSE1L, RPL23AP82, DENND6B, HDAC10, MAPK11, MAPK12, PLXNB2, ALDH1A3, ARSA, LMF2, MIOX, NCAPH2, ADM2, SBF1, MAPK8IP2, CHKB-DT, SCO2, CHKB, SYCE3, KLHDC7B,
TYMP, HTR1D, HNRNPR, ID3, E2F2, MIR378F, RPL11, ELOA, ELOA-AS1, GALE, LYPLA2, HMGCL, PITHD1, FUCA1, CLIC4, CNR2, MDS2, YWHAH-AS1, YWHAH, ASB7, LINS1, SLC5A4, RFPL2, SPATA41, AP1B1P1,
SLC5A1, ZNF436-AS1, ZNF436, TCEA3, ASAP3, MIR4535, TUBGCP6, NIPAL3, RCAN3AS, RCAN3, IL22RA1, STPG1, IFNLR1, LOC284632, GRHL3, ADAMTS17, PREX1, C1QB, MIR4684, C1QC, C1QA, EPHA8, TEX46, MIR4253, MIR3115,
EPHB2, KDM1A, LUZP1, SRRM1, ALPL, ROBO1, CERS3, DRG1, EIF4ENIF1, PISD, SRSF10, PNRC2, SELENOO, DEPDC5, PRR14L, RAP1GAP, LOC100506801, USP48, MYOM3, MIR3667HG, ARFGEF2, SFI1, LINC00207, PIK3IP1, PATZ1,
RTL6, RFPL3S, RFPL3, RTCB, LOC339666, FBXO7, BPIFC, TIMP3, SHISAL1, ECE1, CADPS, WNT4, ZBTB40, PNPLA3, PNPLA5, SAMM50, PANX2, TRABD, MIR3909, TOM1, HMGXB4, DOCK10, FAM43B, LINC01310, CAMK2N1,
MUL1, LINC01141, HP1BP3, SH2D5, KIF17, PINK1, DDOST, NCMAP, LDLRAD2, RASD2, EIF4G3, LINC00229, APOL5, FOXRED2, MB, TXN2, NUP50-DT, MIR548AC, HSPG2, EIF3D, PARVG, PADI6, PADI4, RCC2, MIR4764,
SULT4A1, HMOX1, PLA2G2F, CACNG2, SSTR3, IL2RB, C1QTNF6, RAC2, TMPRSS6, MIR3928, RNF185, PLA2G2D, PLA2G3, INPP5J, PLA2G2E, OTUD3, PLA2G2A, PLA2G5, MIR3200, LINC00898, SLC35E4, SEC14L6, TCN2, PES1, DUSP18,
GAL3ST1, VWA5B1, SMTN, LARGE-AS1, CIMAP1B, SELENOM, KIAA0930, MIR1249, TUG1, APOL6, NUP50, PLA2G2C, UBXN10, KLHDC7A, PADI1, AKR7A2, PARVB, NBPF3, UQCR10, CABP7, SDHB, EFCAB6-AS1, IGSF21, ACTL8, NIPSNAP1,
MPPED1, PADI2, MCAT, BIK, SEC14L4, SDC4P, SEC14L3, SEC14L2, RNF215, MTFP1, SLC66A1, SGSM3, IFT27, PVALB, CSF2RB, NCF4, TTLL1, ZBED4, RNF186, HTR6, EMC1, MIR33A, NBL1, AKR7A3, MRTO4,
LOC100506730, CDPF1, TMCO4, MOV10L1, MLC1, TTLL12, THOC5, CDA, SACK1F, MICOS10, LOC100130899, MICOS10-NBL1, MIR4695, ALDH4A1, TAS1R2, TSPO, PHF21B, MORC2-AS1, UPK3A, SIRAL2, MORC2, PAX7, NOL12, CYTH4, MIR3199-1,
MIR3199-2, PITPNB, TTC28-AS1, ISX, MIR3201, PHETA2, NAGA, UBR4, MIR4762, ARHGEF10L, ZMAT5, SYN3, PRR34-AS1, PRR34, RIBC2, SMC1B, FBLN1, CHADL, ASCC2, CCDC157, KIAA1656, PACSIN2, ELFN2, MCHR1, LL22NC01-81G9.3,
LOC284933, RFPL1S, RFPL1, CIMIP4, TST, MPST, KCTD17, WNT7B, NF2, LOC730668, APOL3, MCM5, AKR7L, GTSE1-DT, PKDREJ, TTC38, TRMU, GTSE1, GRAP2, CELSR1, ADSL, MIR3619, TNRC6B, LIMK2, LOC90834,
BRD1, SMDT1, NDUFA6, XBP1, IL17REL, MIR1281, APOL2, CAPZB, LGALS1, MN1, SH3BP1, CDC42EP1, LGALS2, MIR659, MIR658, PDXP, ANKRD54, GALR3, ATP5MGL, ARFGAP3, LINC00899, ATXN10, EIF3L, GRAMD4, ZNRF3-AS1,
ST13, MIR4766, ZNRF3, CPLANE2, CASTOR1, ARHGEF19, TBC1D10A, L3MBTL2, H1-0, GCAT, RBFOX2, WBP2NL, PIM3, APOL1, CRELD2, TRIOBP, SCUBE1, RHBDD3, LINC01134, CCDC134, SEPTIN3, EMID1, SMIM1, GFOD3P, CCDC27,
SPATA21, ENTHD1, APOL4, LRRC47, DFFB, C1orf174, C22orf31, CEP104, DNAJB7, MIRLET7B, MIR4763, PADI3, MIRLET7A3, RNU12, LOC284661, CYB5R3, OSM, RBX1, LIF, HORMAD2, OSBP2, NFAM1, TOB2, PHF5A, MFNG,
CARD10, GGA1, KREMEN1, PDGFB, CERK, MIR4534, SOX10, POLR2F, TNFRSF13C, SHISA8, A4GALT, POLDIP3, SMIM45, CENPM, PRDM2, CBX7, RANGAP1, MFAP2, AJAP1, MYH9, SF3A1, GAS2L1, CCDC117, HSCB, ALG12,
MIR3653, SNORD125, AP1B1, RASL10A, EWSR1, ATF4, RPS19BP1, C22orf46P, ATP13A2, CACNA1I, PPARA, CHEK2, EP300, NECAP2, WRAP73, TPRG1L, MAFF, SZRD1, TP73, MIR4486, NAV2-AS4, MIRLET7BHG, XPNPEP3, IFFO2, CSRP3,
E2F8, NAV2-AS5, MRGPRX2, ZDHHC13, MIR4689, LINC01346, MIR4417, APOBEC3C, APOBEC3D, POLR3H, ACO2, CSDC2, PMM1, OGFRP1, TEF, MIEF1, SNORD43, RPL3, SNORD83A, SNORD83B, SNORD139, SLC25A17, LOC100506472, TAB1, PDPN,
MGAT3, DFFA, C22orf23, CORT, CENPS-CORT, CENPS, TCF20, SYNGR1, MICALL1, MRTFA, FANCF, APOBEC3B, SLC17A6, APOBEC3H, TBC1D22A, VAMP3, UTS2, PER3, TAFA5, SREBF2, FBXO42, FHIT, SNU13, EPHA2, TMEM51-AS1,
APOBEC3A, MIR551A, MIR4694, LOC100126784, ACOT7, ANO5, APOBEC3G, APOBEC3F, DRAXIN, MAD2L2, FBXO2, FBXO6, MIR4632, DISP3, ANGPTL7, MTOR-AS1, UBIAD1, SLC16A8, PICK1, GPR153, HES3, RPL22, LOC400736, RNF207, ICMT,
CHD5, XRCC6, DESI1, RBP7, UQCRHL, DBX1, TARDBP, MASP2, CIROZ, CBX6, DNAL4, NPTXR, CFAP107, SUN2, TOMM22, JOSD1, AADACL4, GTPBP1, TNFRSF9, PRAMEF12, PARK7, CTRC, CASP9, CELA2B, CELA2A,
EFHD2, AADACL3, TMEM184B, MTMR3, FAM227A, CBY1, ERRFI1, ZC3H7B, ZBTB17, SPEN, DHRS3, SRARP, PLOD1, MIIP, MFN2, SPEN-AS1, TNFRSF8, KIAA2013, AGTRAP, MTHFR, MEI1, VTCN1, MIR34A, CYP2D6, CYP2D7,
NDUFA6-DT, MTOR, SRM, EXOSC10, FBXO44, CCDC179, RNU6-48P, SVIP, GAS2, PRAMEF16, TNFRSF1B, LRRC38, SLC25A34, FBLIM1, TMEM82, KCNAB2, GPR157, BAIAP2L2, PRAMEF1, NMNAT1, AGMAT, DNAJC16, PEX14, PGD, CASZ1,
HES2, ESPN, MIR4252, LINC00339, KDELR3, CSNK1E, DMC1, KCNJ4, PSG8, CROCCP3, ARHGAP8, CLCN6, NPPA, NPPA-AS1, NPPB, MAN1A2, MIAT, MIR548J, PRDM16-DT, MIR4251, ACTRT2, CROCCP2, UBE4B, RRP7BP, TMEM201,
DDX17, PRAMEF17, HSPB7, NOL9, PLEKHG5, TAS1R1, TNFRSF25, ZBTB48, KLHL21, THAP3, PHF13, WDR3, SLC2A5, PRAMEF14, SLC2A7, PRAMEF15, PRAMEF9, DNAJC11, C22orf42, LZIC, CTNNBIP1, VPS13D, DDI2, CELA3A, PRAMEF11,
FAM131C, H2BP1, FCGR1BP, SLC45A1, CLCNKB, ARHGEF16, MEGF6, SLC6A5, CLCNKA, CDC42, TENT5C, CRYBA4, TFIP11, SRRD, HPS4, TPST2, CA6, PRAMEF19, LOC391003, GDAP2, HTATIP2, TBX15, SPAG17, C11orf58, RUMY2,
WARS2, ASPHD2, CRYBB1, NCR3LG1, PIK3CD-AS1, CLSTN1, NPHP4, PRMT3, PRDM16, FHAD1, PLEKHA7, APOBEC3A_B, TMEM121B, EMBP1, NUCB2, PIK3C2A, RPS13, PIK3CD, NBPF1, PRAMEF20, BID, BCL2L13, CECR2, ZNF385B, IL17RA,
MIF, MIF-AS1, LOC100128531, CRYBB2, HDHD5, HDHD5-AS1, ADA2, CECR3, ATP6V1E1, LINC00052, HAO2, HSD3B2, HSD3B1, TSLIG1, ENO1-AS1, ENO1, ADAM30, PTPN5, GAB4, LINC00622, MIR3198-1, CRYBB3, RBBP4, NHSL3, YARS1,
SYNC, LHFPL7, SLC2A11, RIC3, LMO1, H6PD, DERL3, HSFY1P1, OR5P3, TMEM86A, TUB, EIF3F, NLRP10, OR10A6, ZNF697, HSD3BP4, OR10A3, KAZN, CELA3B, NBPF7P, REG4, HMGCS2, LOC100507205, LOC100289650, CECR7,
MIR9-3, LINC00928, MIR9-3HG, RHCG, OR5E1P, C22orf15, VPREB3, ZNF70, CHCHD10, KIAA1671, MST1P2, GRK3, SOX6, OR56B1, MRPS11, MRPL46, TRIM34, PLCH2, NOTCH2, PANK4, LOC283299, NAV2, TGM2, SGSM1, OR52N4,
CALCB, HES5, PEX11A, PLIN1, SPTY2D1, MISFA, UEVLD, TSG101, LDHAL6A, PRXL2B, IGSF22, LOC115110, TNFRSF14, MMEL1, SRC, UBQLN3, UBQLNL, SMARCB1, OR52H1, RBMXL2, ZNF214, NLRP14, TPH1, SEZ6L, TIMM10B,
ARFIP2, OR6A2, OR2AG1, OR2AG2, OR10A2, OR10A4, OR2D2, RRP8, DNHD1, ILK, TAF10, OR52E2, DCHS1, TPP1, GVINP1, OR10A5, OR52B6, OR52A1, OR52A5, KLHL17, OR52D1, PLEKHN1, LOC100129534, MESP1, MESP2,
WDR93, MIR5094, ANPEP, ARPIN, ARPIN-AP3S2, AP3S2, OR2D3, PSG10P, RLBP1, ABHD2, FANCI, POLG, MMP11, MRPL17, MORN1, TRIM5, TRIM22, TOP1P2, PIWIL3, TICRR, DET1, LDHC, ATAD3A, TMEM240, OR56A1,
FNDC10, MIB2, RGL4, SV2B, VPS33B, MIR1179, MIR3529, MIR7-2, AEN, ISG20, PTH, KCNC1, MYOD1, HES4, PERM1, ISG15, HPS5, MRGPRX3, SAA3P, SAA1, HPX, ZFP64, LOC100130417, SLC25A18, TTC34,
HDDC3, UNC45A, MAN2A2, FES, FURIN, RCCD1, PRC1, PRC1-AS1, RPN2, MANBAL, GHRH, CALCA, OR52L1, CYP2R1, SAAL1, ZNF215, FAAP20, ASCL3, RER1, PEX10, OR51B6, OR51B2, SNRPD3, INSC, LRRC75B,
SKI, GABRD, LOC100129138, OR51B4, MMP26, OR51L1, OR51M1, SERGEF, SYT9, TMEM52, CALML6, AURKAIP1, MRGPRX4, LOC494141, SAA2-SAA4, SAA4, SAA2, OR52J3, CFAP74, OR56B4, SNORA3A, RPL27A, SNORA3B, TRIM66, SLC35E2B,
ACAN, MXRA8, MFGE8, HAPLN3, NTRK3-AS1, MMP23B, OR51Q1, GUCD1, SNORA23, COPB1, PEX26, LOC148413, MRPL20, CCNL2, AKIP1, C11orf16, VWA1, ANKRD65, TMEM278, ATAD3C, ATAD3B, SMPD1, APBB1, NADK, CDH26,
SPSB1, OR56A3, OR56A5, HBE1, HBD, CAMTA1, KIF7, SSU72, HBBP1, NOC2L, OR56A4, OR51V1, HBB, BLM, KCNJ11, ABCC8, TMEM9B, NRIP3, OR52E6, OR52N2, GTF2H1, TRIM3, CES5AP1, POM121L10P, BCRP3,
PLA2G6, OVCH2, CYB5R2, GUSBP11, DENND2B, POM121L1P, GGTLC2, OR51I1, GGT1, OLFML1, PRR5, PHGDH, CNGA4, C11orf42, FHIP1B, OR52B2, OR52W1, USH1C, OR51I2, IPO7, CCT8L2, SCUBE2, KRT8P41, MIR5691, TPTEP1,
PRKCZ, STK33, CPTP, TAS1R3, DVL1, MICAL3, INTS11, PUSL1, OR51B5, ACAP3, PSMA1, ZNF143, LOC644656, LDHA, ZDHHC8BP, PPP1R3D, FAM217B, NTRK3, SYCP2, HBG2, FLJ41941, DENND5A, PRAME, BMAL1, XKR3,
SAMD11, BTBD10, CRTC3, PDE3B, CAVIN3, IGLL1, ADM, NELL1, LYVE1, GABARAPL3, TUBA8, PPFIBP2, MIR648, RNF223, SCNN1D, MTRNR2L8, MIR4485, UPB1, RNF141, WEE1, TMEM41B, SLC25A33, MMP23A, HBG1, FAR1,
LOC648691

Low copy number (840):
PRDM5, CD59, CPVL, MRGPRF, MRGPRD, AGMO, MIR548K, CTTN, PPFIA1, FADD, VTI1A, ITSN1, SAMD3, DNAH14, RPS6KB2, PTPRCAP, CABP4, CORO1B, CDK2AP2, TMEM134, GPR152, CABP2, CARNS1, PPP1CA, RAD9A,
CLCF1, TBC1D10C, SSH3, NUDT8, DOC2GP, NDUFV1, ANKRD13D, ACY3, GSTP1, TBX10, ALDH3B2, ANO1, EFCAB6, SART1, TSGA10IP, IGHMBP2, MRPL21, ZNF512, EGFR, SF3B2, CATSPER1, CST6, EIF1AD, GAL3ST3, BANF1,
RCE1, TOP6BL, LRFN4, C11orf86, PC, PITPNM1, AIP, POLD4, KDM2A, GRK2, KAT5, RNASEH2C, AP5B1, C11orf68, DRAP1, PIP4K2A, CPT1A, INTS7, EFNA5, ACTN3, RBM14, B3GNT1, RIN1, BRMS1, CCDC87,
SLC29A2, CNIH2, YIF1A, PACS1, TMEM151A, CCS, ZDHHC24, CD248, KLC2, RAB1B, RBM14-RBM4, RBM4, RBM4B, SPTBN2, RHOD, SYT12, CTSW, FIBP, CCDC85B, FOSL1, TTLL5, SNX32, TPCN2, BBS1, NPAS4,
PELI3, MRPL11, KCNK7, MUS81, SHANK2-AS1, POLR2G, TAF6L, TMEM179B, TMEM223, ZBTB3, PRKCA, CTSF, DPP3, FAM89B, EHBP1L1, SCYL1, ZNRD2-DT, ZNRD2, LOC100130987, CFL1, MIR3664, LOC401134, SLC22A6, SNORD27, SNORD26,
SNORD29, SNORD25, SNORD22, CHRM1, SNORD31, SNORD30, SNHG1, SLC3A2, SNORD28, AHNAK, INTS5, GANAB, SCGB1A1, UQCC3, C11ORF48, SNORA57, EEF1G, TUT1, ROM1, UBXN1, CSKMT, B3GAT3, LRRN4CL, HNRNPUL2, BSCL2,
GNG3, TTC9C, HNRNPUL2-BSCL2, SCGB1D1, SCGB1D2, SCGB2A1, FTH1, PLAAT5, SLC22A25, MIR1908, BEST1, FADS2, RAB3IL1, TMEM258, MIR611, FEN1, FADS1, MIR612, LTBP3, NEAT1, MALAT1, CDC42EP2, SIPA1, MIR4690, RELA,
MIR4489, MAP3K11, SHB, WDR74, STX5, NXF1, SCGB1D4, SLC22A9, SLC22A10, MAJIN, GPHA2, ARL2-SNX15, SNX15, SAC3D1, NAALADL1, ARL2, BATF2, OVOL1, TM7SF2, ZNHIT2, VPS51, CDCA5, ZFPL1, FADS3, PLAAT4,
LGALS12, PLAAT2, ZFTA, SPINDOC, SLC22A8, RTN3, OR4C46, OR4A5, DAGLA, EPHA4, POLA2, PCNX3, FAM86C1P, EFEMP2, ASRGL1, EML3, MTA2, CYB561A3, TMEM138, VWCE, TKFC, TMEM216, DDB1, CPSF7, SNORA22,
CCT6A2P, MIR4488, SYT7, LRRC10B, OR4C3, OR4A47, PTGDR2, CCDC86, MS4A10, SLC15A3, TMEM109, PRPF19, TMEM132A, ZP1, MS4A15, MS4A8, MS4A13, MS4A6E, MS4A7, MS4A5, MYRF-AS1, MYRF, PPP2R5B, CDC42BPG, SYVN1,
MRPL49, FAU, CATSPERH, EHD1, MARK2, RCOR2, GUSB, VKORC1L1, ATL3, KRTAP5-8, KRTAP5-11, KRTAP5-10, KRTAP5-9, KRTAP5-7, NADSYN1, RPLP0P2, OR4X2, OR4X1, OR4S1, OR4B1, AP3S1, FNBP4, AGBL2, SLC22A20P, FRMD8,
LOC100129216, LOC493754, LINC00174, SAXO4, LINC00301, LAMTOR1, MS4A14, FOLR3, MIR3165, MS4A12, ALX1, TSPAN19, SLC6A15, CAPN1, MAP4K2, MEN1, SLC22A12, SLC22A11, RASGRP2, NRXN2, CD5, FOLR1, INPPL1, PHOX2A, FOLR2,
ACACA, OR5AK4P, OR5AK2, MIR139, LOC100506085, ASL, CRCP, SLC22A24, SBDS, TMEM248, GTF2IRD1P1, RABGEF1, SLC25A45, TIGD3, DPF2, MTCH2, KBTBD4, FAM180B, NDUFS3, PTPMT1, C1QTNF4, MIR618, MIR4699, MIR617, MYF6,
MYF5, MIR4696, LIPT2, TPBGL, MIR326, RNF121, IL18BP, LOC100133315, SNORD15B, RPS3, SNORD15A, KLHL35, CCT6A3P, BBS10, KCTD7, INCENP, MKRN9P, YWHAEP1, TRIM49B, TRIM51G, NTS, RASSF9, NUP160, INTS4P2, MS4A3,
OOSP2, MS4A6A, CD6, SPDYE7P, OR4C45, MIR4692, STARD10, ARAP1, SBDSP1, MIR1237, RPS6KA4, GPR137, BAD, SF1, TRMT112, CCDC88B, PRDX5, KCNK4, CATSPERZ, PPP1R14B, PYGM, ESRRA, MIR192, MIR194-2, OR2AT4,
OR5M1, OR5AR1, OR9G1, OR9G9, OR5AP2, OR9G4, PDE2A, CLPB, ATG16L2, NAA40, COX8A, MRPL16, ALLC, SNORD67, MIR5582, CSTPP1, OR8I2, OR8H2, OR5AS1, OR5F1, OR7E5P, OR10AG1, KCNE3, TRIM51, SLCO2B1,
OR5D16, POLD3, OR5L2, OR5D18, ARRB1, OR8K5, OR8J3, OR5J2, OR8H3, RNF169, ZNF680, SERPINH1, GDPD5, LOC641746, ZNF117, ZNF107, ERV3-1, ZNF273, MOGAT2, OSBPL8, OR4C12, OR4C13, FLRT1, SDHAF2, MS4A2,
MS4A4A, ANAPC15, LRTOMT, NUMA1, LRRIQ1, MLXIPL, TBL2, BCL7B, STAG3L4, MIR1252, FKBP6, FZD9, CELF1, PLCB3, FKBP2, FBXO3, TRIM50, PMS2P4, LRP4-AS1, NSUN5, VPS37C, OR4A15, TRIM51HP, OR4A16, LRRC55,
APLNR, PLEKHG7, CLLU1-AS1, CLLU1, ACP2, NR1H3, PSMC3, RAPSN, MYBPC3, MADD, MIR1343, ELF5, UCP2, UCP3, DNAJB13, COA4, OR4C16, MRPL48, CBLIF, OR10V1, CREB3L1, CHRM4, MDK, DGKZ, MIR4688,
PACSIN3, DDB2, ARFGAP2, KCTD21, OR4D11, OSBP, MIR3162, OR4D9, OR5AN1, LOC283214, PRG2, PRG3, P4HA3, SCGB2A2, OR5A1, OR5A2, OR5M10, EPYC, CCER1, KERA, LUM, KCTD14, LIN7A, CCDC59, SPCS2,
PGM2L1, RLIG1, TMTC3, ZC3H11D, CEP290, OR5M11, OR5I1, OR5W2, CHRDL2, CSRP2, ZDHHC17, OR5T2, OR5D14, OR5D13, OR5L1, LINC01005, ZNF735, ZNF736, LOC728084, DGAT2, ZNF138, OR5T3, ZNF692, ZNF672, MAP6,
PHLDA1, NAP1L1, DTX4, MPEG1, FAM111A, THAP12, CLNS1A, OMP, AAMDC, INTS4, FOLH1, TRIM64C, WNT11, LOC441242, STAG3L3, THSD7A, TCN1, NSUN5P2, CAT, VPS37D, LOC541473, NCF1B, METTL27, CLDN4, CLDN3,
ABHD11, BICDL3P, GTF2IRD2P1, TMEM270, TRPT1, NUDT22, VEGFB, DNAJC4, ATG2A, NEU3, CKAP5, ZNF408, CNOT12, SSRP1, P2RX3, MIR3124, MIR3914-2, MIR3914-1, GDPD4, TRIM74, TRIM73, STAG3L1, CASTOR2, P2RY6, RELT,
SLC39A13, FAM168A, OR4C15, NCF1C, PLEKHB1, OR10V2P, LMO2, NAT10, MIR3160-2, MIR3160-1, LIMK1, GALNT4, POC1B-GALNT4, GTF2IRD1, PATL1, LAT2, EIF4H, OR4D10, MIR590, SOCS2, SOCS2-AS1, MRPL42, SLC43A1, TIMM10, KITLG,
SLC43A3, PPME1, LINC00615, DCN, ACSS3, THRSP, OR8U1, OR8J1, OR8U3, OR5M8, OR5M9, OR5M3, FERMT3, NDUFC2-KCTD14, NDUFC2, ALG8, ZNF727, PPP1R12A, XRRA1, DUSP6, OR8H1, OR8K3, E2F7, OR5T1, OR8K1,
OTOGL, FAM111B, B3GNT6, AQP11, MACROD1, GLYATL1, CAPRIN1, RSF1, NSUN5P1, PTPRQ, LOC646813, FREY1, PGA5, TPST1, PEX16, LARGE2, MAPK8IP1, SPDYC, STX1A, ELN, DNAJC30, MIR4284, BUD23, PMS2P5, STAG3L2,
BAZ1B, ARHGAP1, F2, TSKU, ARHGEF17, P2RY2, MYO7A, PLAAT3, APIP, C2CD3, LRP4, RCC1L, GTF2IRD2B, PAAF1, ATP2B1, STX3, CD44, BTBD18, SELENOH, TMX2, NUDT4, UBE2L6, SERPING1, CLP1, MIR130A,
YPEL4, SMTNL1, RTN4RL2, SPDYE5, PMS2P3, POM121C, STIP1, METTL25, MED19, CAPN5, ZDHHC5, EMSY, RFC2, NBPF11, ATP2B1-AS1, ATG13, POM121, BTG1, SH3BP5L, FCHSD2, EHF, CTNND1, POC1B, RAB6A, UBE2N,
FGL2, OR4D6, GAB2, GUCY2EP, NBPF4, GLYATL2, GLYAT, LRRC32, DYNC1I1, PMS2P9, SSC4D, YWHAG, GTF2I, MS4A1, GTF2IRD2, HARBI1, NCF1, AMBRA1, UVRAG, ZNF92, CCL26, KCNQ1, USP35, TYW3, PDHX,
CLIP2, TMX2-CTNND1, DEFB108B, HIP1, CCDC146, PAK1, HSPB1, MDH2, ZP3, RHBDD2, MIR4651, SNORA14A, TMEM120A, POR, STYXL1, ACER3, TYW1B, NAV3, OTUB1, SLC1A2, LOC643339, GSAP, OR6Q1, OR9I1, OR10W1,
OR9Q2, EEA1, OR10Q1, DTX2P1-UPK3BP1-PMS2P11, CNTF, ZFP91, ZFP91-CNTF, FGF12, SLC5A12, CCL24, LOC283194, LIN7C, BBOX1, CCDC34, FAM86B1, BDNF-AS, CSTF3, CSTF3-DT, LINC01619, C11orf91, SLC8A1, PAX6, APTR, PDE4D, OR1S1,
OR1S2, PHF21A, OR5B2, OR5B12, OR5B21, LPXN, FIBIN, EIF3M, RCN1, DEPDC7, OR8U8, BDNF, ABTB2, HIPK3, LINC00294, CRYGN, MIR3907, WDR86-AS1, RHEB, OR5B17, OR5B3, RSBN1L, WDR86, SMARCD3, MIR671,
ABCF2, CHPF2, PTPRJ, PTPN12, OR9Q1, SHANK2, PRRG4, CCDC73, PAX6-AS1, MUC15, FSHB, ARL14EP, MIR610, PAWR, CRYZ, LOC441601, KIAA1549L, NUB1, TCP11L1, QSER1, RNU6-16P, KCNA4, LGR4, DCDC1, KIF18A,
IMMP1L, GALNT17, TRIM48, SYT1, CALN1, TMTC2, GRAPL, MPPED2, ACOXL, ZNF679, CRADD, PLXNC1, WT1, SPI1, METTL15
